interleukin-1 production (GO:0032612)
Mus musculus, miEAA, GO Annotations indirect mature

microRNAs (1):
mmu-miR-7a-5p
